# DEK (DEK proto-oncogene)

Organism: Homo sapiens
Source: TransmiR v3, ChIP-seq

Level 1: binding at a predicted promoter (6):
hsa-mir-3605, hsa-mir-1976, hsa-mir-12136, hsa-mir-4420, hsa-mir-5696, hsa-mir-7-3

Level 2: binding at a promoter supported by high-throughput data (3):
- hsa-mir-146a
- hsa-mir-3142
- hsa-mir-4485
